microRNA set: peptide histaminyltransferase activity (GO:0120299)
Species: Homo sapiens
Database: miEAA, GO Annotations indirect mature

microRNAs (7):
hsa-miR-30a-5p, hsa-miR-375-3p, hsa-miR-155-5p, hsa-miR-7-5p, hsa-miR-1285-3p, hsa-miR-127-3p, hsa-miR-34a-5p
